bile acid biosynthetic process
Canis lupus familiaris, Gene Ontology annotations

The chemical reactions and pathways resulting in the formation of bile acids, any of a group of steroid carboxylic acids occurring in bile.

Identifier: GO:0006699
Synonyms: bile acid anabolism; bile acid biosynthesis; bile acid formation; bile acid synthesis
Parent terms: is a bile acid metabolic process; is a monocarboxylic acid biosynthetic process
Aspect: biological process
Evidence codes: IBA biological aspect of ancestor; IEA electronic annotation

Genes annotated directly (1):
- CYP7B1 (cytochrome P450 family 7 subfamily B member 1): involved in, IBA; IEA

Genes annotated directly: involved in, IEA (8):
CYP8B1, CYP39A1, LOC119874618, ACOX2, HSD17B10, LOC119874631, CYP7A1, BAAT
